Broad autism phenotype
Homo sapiens, DisGeNET, all sources

UMLS: C4552213
Class: Mental or Behavioral Dysfunction

Score below 0.1, mostly text-mined (6):
- ARSD (arylsulfatase D)
- FMR1 (fragile X messenger ribonucleoprotein 1)
- SMS (spermine synthase)
- PHB2 (prohibitin 2)
- SIL1 (SIL1 nucleotide exchange factor)
- RSS
